ACUGUUU
Homo sapiens, miEAA, miRBase Seed family mature

microRNAs (3):
hsa-miR-892c-3p hsa-miR-452-5p hsa-miR-4676-3p
